Set: Familial partial lipodystrophy
Species: Homo sapiens
Database: Enrichr library DisGeNET
Set type: genes associated with a disease
Resource: https://www.disgenet.org

Genes (16):
SUMO1, CAVIN1, PPARG, ZMPSTE24, PLIN1, CAV1, LMNA, RARB, LIPE, PPP1R3A, SREBF1, EMD, AKT2, HNF4A, LEP, CIDEC
